cellular response to gamma radiation (GO:0071480)
Homo sapiens, miEAA, GO Annotations mature

microRNAs (1):
hsa-miR-21-5p
